Relations of Homo sapiens SPINK4 in curated interaction databases, through Pathway Commons

SPINK4 interacts with CERCAM (IntAct/BioGRID) [PMID 28514442, 33961781]; DCAF10 (BioGRID) [PMID 33961781]; DDX39A (BioGRID) [PMID 32393512]; FXYD1 (BioGRID) [PMID 33961781]; HTRA1 (IntAct/BioGRID) [PMID 28514442, 33961781]; LAMA3 (IntAct/BioGRID) [PMID 28514442, 33961781]; MICA (IntAct/BioGRID) [PMID 28514442]; MINPP1 (IntAct/BioGRID) [PMID 28514442, 33961781]; PLXNA2 (IntAct/BioGRID) [PMID 28514442, 33961781]; SGTB (IntAct/BioGRID) [PMID 32296183]; SPPL2B (IntAct/BioGRID) [PMID 28514442, 33961781]; TMEM67 (IntAct/BioGRID) [PMID 28514442, 33961781].